OMIM Gene-Disease Associations
Organism: Homo sapiens
Source: Harmonizome
Disease- or phenotype-causing gene mutations for heritable human diseases or phenotypes curated from biomedical publications

CYP2B6 (efavirenz, poor metabolism of)
CR2 ({systemic lupus erythematosus, susceptibility to, 9})
NTRK1 (medullary thyroid carcinoma, familial)
DFNA31 (deafness, autosomal dominant 31)
NKX2-6 (conotruncal heart malformations)
HRPT3 (hyperparathyroidism 3)
RUNX2 (cleidocranial dysplasia, forme fruste, with brachydactyly)
HRM2 (hair, curly)
IL2RG (combined immunodeficiency, x-linked, moderate)
ACY1 (aminoacylase 1 deficiency)
PNKD2 (paroxysmal nonkinesigenic dyskinesia 2)
COX15 (leigh syndrome due to cytochrome c oxidase deficiency)
HESX1 (septooptic dysplasia; Underdevelopment of the optic nerve and absence of the septum pellucidum. (Human Phenotype Ontology, HP_0100842))
STAT3 (hyper-ige recurrent infection syndrome)
FGF14 (nystagmus 4, congenital, autosomal dominant)
METTL13 ({deafness, nonsyndromic, modifier 1})
PSORS8 ({psoriasis susceptibility 8})
ZMYND11 (mental retardation, autosomal dominant 30)
FGQTL4 ([fasting plasma glucose level qtl 4])
ST3GAL3 (epileptic encephalopathy, early infantile, 15; A neonatoal period electroclinical syndrome that is characterized by tonic spasms and partial seizures. (Human Disease Ontology, DOID_0050709))
SYT14 (spinocerebellar ataxia, autosomal recessive 11)
PRSS2 ({pancreatitis, chronic, protection against})
TNFRSF13B (immunodeficiency, common variable, 2)
DDHD1 (spastic paraplegia 28, autosomal recessive)
BRCA2 (wilms tumor)
MRPL3 (combined oxidative phosphorylation deficiency 9)
PGM3 (immunodeficiency 23)
UQCRQ (mitochondrial complex iii deficiency, nuclear type 4)
CCND1, TLR2, TLR4 ({colorectal cancer, susceptibility to})
CLN5 (ceroid lipofuscinosis, neuronal, 5)
